# 2Q21 1 Copy Number Variation Syndrome WP5223

Organism: Homo sapiens
Source: Enrichr library WikiPathways 2024 Human
Set type: genes taking part in a curated pathway
Resource: https://www.wikipathways.org/

Genes (16):
AMER3, APC, ARHGEF4, CCDC42, CCDC74A, CDC27, FAM168B, GPR148, MZT2A, PLEKHB2, POTEE, RAC1, RHOA, STAT3, STMN2, TUBA3D
